Set: Skin-t cell
Species: Homo sapiens
Database: Harmonizome dataset Tabula Sapiens Gene-Cell Associations
Description: t cell from skin associated with CL_0000084 (Tabula Sapiens)
Set type: cell type
Association: gene-cell type associations by differential expression of gene across cell types
Measurement: gene expression by RNA-seq

Genes (100):
BATF, GPR55, ZNF365, RTKN2, SLAMF1, ITPRIPL1, TESPA1, TIGIT, TNFRSF9, TNFRSF18, JAKMIP1, NEK10, CD28, MTFP1, CD7, ANKRD28, PBX4, CNOT6L, SMCHD1, CLEC2D, RNF19A, MYBL1, SAP30, STK4, RORA,
MFHAS1, BIRC3, CYTIP, PMCH, PRDM1, PDCD1, RHOH, IPCEF1, FXYD7, ZNF831, LEPROTL1, SYTL3, CD96, CXCR6, NCAPH, CLDND1, DUSP4, SARAF, NR3C1, STMN4, CCR8, CDC42SE2, SUPV3L1, FYN, SRGN,
TSPYL2, PHTF2, CTLA4, TNFRSF4, VSTM2L, UHRF2, SCRG1, SAMSN1, TG, CREM, CREBZF, CD247, CMSS1, SPOCK2, MRPL1, ZFP36L2, ITK, HMGB2, RIPK2, SFMBT1, NDC80, RAB9A, SOCS1, TRIM35, PIM2,
LAYN, ETS1, NDUFV2, ITPKB, DCP1B, BTG1, PTGER4, RUNX2, IKZF2, TSC22D3, RCBTB2, CD40LG, HERC5, STK17B, STAM, TTC39C, PHF1, KIF5C, ZC3H12D, SLX1A, IL7R, UGP2, RPS10, RPL17, RGS1
